MP:0003085 abnormal egg cylinder morphology
Mus musculus, Enrichr library MGI Mammalian Phenotype 2017

Set type: genes associated with a phenotype

Genes (23):
- Ext2 (exostosin glycosyltransferase 2)
- Fktn (fukutin)
- Lhx1 (LIM homeobox protein 1)
- Nsd1 (nuclear receptor-binding SET-domain protein 1)
- Apc (APC, WNT signaling pathway regulator)
- Smad2 (SMAD family member 2)
- Arfrp1 (ARF related protein 1)
- Flcn (folliculin)
- Bmpr2 (bone morphogenetic protein receptor type 2)
- Cops5 (COP9 signalosome subunit 5)
- Hhex (hematopoietically expressed homeobox)
- Eomes (eomesodermin)
- Prmt1 (protein arginine N-methyltransferase 1)
- Zic3 (zinc finger protein of the cerebellum 3)
- Dsp (desmoplakin)
- Fgfr1 (fibroblast growth factor receptor 1)
- Fgf4 (fibroblast growth factor 4)
- Bptf (bromodomain PHD finger transcription factor)
- Lims1 (LIM and senescent cell antigen-like domains 1)
- Fgfr2 (fibroblast growth factor receptor 2)
- Dab2 (disabled 2, mitogen-responsive phosphoprotein)
- Paxip1 (PAX interacting (with transcription-activation domain) protein 1)
- Htt (huntingtin)
